# C14orf37

Organism: Homo sapiens
Source: miEAA, NPInter precursor

microRNAs (5):
hsa-mir-448, hsa-mir-181d, hsa-mir-320a, hsa-mir-26a-1, hsa-mir-6807
